GO term: mRNA splice site recognition
Species: Sus scrofa
Database: Gene Ontology annotations
Description: Selection of a splice site by components of the assembling spliceosome.
Identifier: GO:0006376
Parent terms: is a protein-RNA complex assembly; part of spliceosomal complex assembly
Child terms with annotated genes: mRNA 3'-splice site recognition (2); mRNA 5'-splice site recognition (8)
Aspect: biological process
Evidence codes: IBA biological aspect of ancestor; IEA electronic annotation

Genes annotated directly (4):
- KHDC4 (KH domain containing 4, pre-mRNA splicing factor): involved in, IBA; IEA
- LUC7L (LUC7 like): involved in, IEA; IBA
- LUC7L2 (LUC7 like 2, pre-mRNA splicing factor): involved in, IEA; IBA
- LUC7L3 (LUC7 like 3 pre-mRNA splicing factor): involved in, IEA; IBA

Genes annotated directly: involved in, IEA (5):
A0A8W4F6S3 A0A8W4FMA1 SETX SRSF10 YTHDC1

Genes annotated directly: involved in, IBA (4):
- CELF4 (CUGBP Elav-like family member 4)
- CELF5 (CUGBP Elav-like family member 5)
- CELF6 (CUGBP Elav-like family member 6)
- PUF60 (poly(U) binding splicing factor 60)

Further genes annotated to more specific terms (10):
- A0A287AVU1
- SFSWAP (splicing factor SWAP)
- SRSF12 (serine and arginine rich splicing factor 12)
- PRPF39 (pre-mRNA processing factor 39)
- PSIP1 (PC4 and SFRS1 interacting protein 1)
- SRSF1 (serine and arginine rich splicing factor 1)
- SNRPC (small nuclear ribonucleoprotein polypeptide C)
- ISY1 (ISY1 spliceosome associated protein)
- SLU7 (SLU7 homolog, splicing factor)
- Sus scrofa (pig) U1 spliceosomal RNA (multiple genes)
